GO term: positive regulation of ascospore-type prospore membrane formation
Species: Saccharomyces cerevisiae S288C
Database: Gene Ontology annotations
Description: Any process that activates or increases the frequency, rate or extent of formation of an ascospore-type prospore membrane.
Identifier: GO:1903024
Synonyms: positive regulation of forespore membrane biosynthesis; positive regulation of forespore membrane formation; positive regulation of FSM assembly; positive regulation of FSM biosynthesis; positive regulation of FSM formation; up regulation of ascospore-type prospore membrane assembly
Parent terms: is a positive regulation of cellular component biogenesis; is a positive regulation of cellular component organization; is a positive regulation of ascospore formation; is a regulation of ascospore-type prospore membrane formation
Regulates: positively regulates ascospore-type prospore membrane formation
Aspect: biological process
Evidence codes: IGI genetic interaction; IMP mutant phenotype

Genes annotated directly (4):
- SPS1 (putative serine/threonine protein kinase SPS1): involved in, IMP PMID:27182947; IMP PMID:32788308
- SPO77 (Spo77p): involved in, IMP PMID:27182947
- CDC15 (serine/threonine protein kinase CDC15): involved in, IGI with AMA1 PMID:32788308; IMP PMID:32788308
- AMA1 (Ama1p): involved in, IGI with CDC15 PMID:32788308
